Transcription factor: CEBPE (CCAAT enhancer binding protein epsilon)
Species: Homo sapiens
Database: ChEA3 tissue library, upper GI
Content: genes co-expressed with the factor in samples of this tissue

Co-expressed genes (300):
OR52S1P, DEFA3, DEFA1B, DEFA1, HMGB3P21, OR7E85P, PGLYRP1, KLRC2, IFNA5, CRISP2, RP11-98F19.1, OR10H2, IGLV3-4, CXCL11, CYCSP55, SPINK8, METTL21C, GZMB, DEFA4, MS4A3, KRTAP17-1, HNRNPA3P2, OLFM5P, RETN, AKR1C6P,
PIN1P1, MRPS21P8, Z95114.7, CLLU1-AS1, MMP8, RP11-493E3.2, FGF16, RP11-775L16.1, GGT2P, RP11-778D9.9, CXCL10, RP11-349A22.3, REC114, MTND1P5, RP11-529A4.5, TRAV38-2DV8, PRH2, KRTAP5-10, RP11-34E5.4, HNRNPDLP4, RP11-644F5.12, RP4-761I2.5, UBE2D3P3, MTHFD2P7, RP11-417N10.3,
MCEMP1, SEPTIN14P8, DEFT1P, FCGR1BP, RP11-572P18.2, RP11-779O18.2, PDCD1, RP11-345J4.6, RP11-648M2.1, RP11-397G5.2, ELANE, OMG, GZMM, WFDC9, RP11-328C8.2, RTL9, CD244, NKG7, RP11-548K12.4, RP11-638I2.10, OR7E22P, RP11-277P12.6, HMGB1P19, CCL21, KLRC3,
AC108448.2, DEFA8P, RP11-463M14.1, DYNLRB2, GSTA3, CTD-2046J7.1, RP11-350G8.4, CTD-2552B11.3, PYDC1, MPO, RP11-365F18.6, TRDV2, TULP2, CCDC34P1, TMEM183AP1, XCL2, TRIM49D2, ASGR2, PTCRA, TMEM95, Z84721.4, OFD1P18Y, AC074338.4, RP11-809N8.6, RP11-338O1.3,
S100A8, C4BPAP2, RP11-1060J15.5, AC002984.2, SPMIP6, TNFAIP6, GLYATL1P4, UNGP3, RP11-1006G14.5, ALOX5AP, GGT3P, IL4I1, AC072061.2, DUTP7, RNF151, AP000357.4, CTD-2298J14.1, RP1-72A23.3, RP11-803A13.1, RPL39P40, SLC25A47P1, RP11-1082I11.2, RP11-713P14.1, RP11-510I21.1, AC010095.6,
AKAP17BP, RP11-420K14.6, PRB3, AC090774.2, RNASE3, CD3D, VDAC3P1, LLPHP1, POLR2MP1, CTB-16J4.1, STX11, TPPP3, RP11-104H15.12, CCL17, ANKRD60, TIMP4, SNRPCP14, AP000322.53, CH507-396I9.3, CH17-8C20.5, CFAP276, RP1-253B10.1, RP11-728C8.1, ATP5PBP2, HIPK4,
BMX, CTD-2230M5.1, HMGN2P25, TSPAN1, RPL5P18, CCL4L2, PTPRCAP, RP11-281P11.1, SPSB2, PPP1R10, NDUFS5P2, CORO1A, HNRNPCP4, DLEU7, HMGN2P11, CALML5, MORN5, CCL15-CCL14, RP13-444K19.1, GNG5B, AC008427.2, AC007559.1, BOLA2P3, RP11-98H4.1, P2RY10,
ACER1, PIERCE1, RP11-166O4.4, CD7, RP11-85G20.2, NDUFA5P3, RP11-673D15.7, MRPS16P1, RP11-330M2.3, RP11-476M19.1, VDAC1P3, KLRC4-KLRK1, RP11-430K21.2, PTGES3P4, TSPAN19, ZNF725P, RP11-92C4.4, RP11-109N23.6, LSP1P3, AC098831.4, AC079150.2, TRBC1, RP1-137F1.3, RP3-406A7.1, RP11-534L6.3,
CTC-303L1.1, AC007390.4, DNAH5, AC114755.4, CST7, RP11-51L5.1, HMGN1P26, RPL7P19, HOATZ, ALG1L1P, PRAMEF36P, IFI30, CTC-534B23.1, RP1-131F15.2, ADIG, CRIP1P4, BCL2A1, DPPA3P2, AC013268.3, LY6G6F, TRAT1, RP11-158I9.1, ZP1, RPS26P43, ANKUB1,
SNRPCP1, RP11-4K3__A.3, CRIP1, GLRA4, MORN2, HNRNPA1P50, CFTRP2, RP11-986E7.2, COL1A1, RPL31P59, PLAGL1, DUSP2, CP, RP11-665C16.1, RP11-69L16.3, RP11-383F6.1, RPL7P48, RPL37P4, RFLNB, MTRNR2L11, DNAJA1, GZMA, SCGB2A1, RP11-91A18.1, IFI6,
RPSAP31, ROPN1L, AC073325.2, RP11-158M2.6, HSPA8P11, NDUFB1P1, CAPSL, IER2, KLRC1, RP4-612B18.3, FAM231B, CFAP126, RP11-520H14.1, NFKBIA, ZNF474, IFIT3, INTS6, DEFB126, AC024082.4, CEACAM8, S100A2, RP1-276J11.2, AGGF1P5, TEX46, SLC6A13,
RP11-794P6.2, RP11-439A17.5, RTL3, PAICSP3, KRT8P25, MYL6P5, ALG1L3P, DNAI2, ENKUR, TMEM14DP, SUMO2P18, PSMC1P11, KLF4, HAPLN3, CCNE1, OXGR1, SMIM22, SNTN, KDM6B, AC007386.3, DDX10P1, RP11-864I4.1, HNRNPA3P1, SNRPGP13, FOSB
